A-443654
Homo sapiens, Probes & Drugs

Targets (5):
- PHKG1 (phosphorylase kinase catalytic subunit gamma 1): inhibitor
- AKT1 (AKT serine/threonine kinase 1): inhibitor; biochemical pActivity 9.8; cellular pActivity 8.6
- AKT3 (AKT serine/threonine kinase 3): inhibitor; biochemical pActivity 9.8; cellular pActivity 7.29
- AKT2 (AKT serine/threonine kinase 2): inhibitor; biochemical pActivity 9.8; cellular pActivity 7.52
- CDC42BPB (CDC42 binding protein kinase beta): inhibitor
